interleukin-28 receptor complex
Canis lupus familiaris, Gene Ontology annotations

A protein complex that binds interleukin-28 and interleukin-29. It is composed of an alpha and a beta receptor subunit (in human IFNLR1/IL28Ralpha & IL10RB) and either Interleukin-28 (IFNL2 or IFNL3) or Interleukin-29 (IFNL1).

Identifier: GO:0032002
Synonyms: IL-28 receptor complex
Parent terms: is a plasma membrane signaling receptor complex
Aspect: cellular component
Evidence codes: IEA electronic annotation

Genes annotated directly (1):
- IFNLR1 (interferon lambda receptor 1): part of, IEA
